dynein light intermediate chain binding (GO:0051959)
Homo sapiens, miEAA, GO Annotations indirect mature

microRNAs (374):
hsa-let-7b-5p hsa-let-7d-3p hsa-let-7e-3p hsa-miR-1-3p hsa-miR-101-3p hsa-miR-101-5p hsa-miR-106a-5p hsa-miR-106b-5p hsa-miR-1183 hsa-miR-1200 hsa-miR-122-5p hsa-miR-1224-3p hsa-miR-1227-3p hsa-miR-1228-3p hsa-miR-1233-5p hsa-miR-1234-3p hsa-miR-1236-5p hsa-miR-124-3p hsa-miR-1245a hsa-miR-1247-3p hsa-miR-1262 hsa-miR-1273c hsa-miR-1273h-5p hsa-miR-1277-5p hsa-miR-128-3p
hsa-miR-1289 hsa-miR-129-5p hsa-miR-1301-3p hsa-miR-1302 hsa-miR-1304-3p hsa-miR-1307-3p hsa-miR-132-3p hsa-miR-1324 hsa-miR-134-3p hsa-miR-139-5p hsa-miR-141-3p hsa-miR-143-3p hsa-miR-144-3p hsa-miR-149-3p hsa-miR-149-5p hsa-miR-150-5p hsa-miR-15a-5p hsa-miR-15b-5p hsa-miR-16-5p hsa-miR-17-3p hsa-miR-17-5p hsa-miR-181a-3p hsa-miR-181a-5p hsa-miR-181b-5p hsa-miR-181c-5p
hsa-miR-181d-5p hsa-miR-1827 hsa-miR-185-5p hsa-miR-186-3p hsa-miR-190a-3p hsa-miR-191-5p hsa-miR-1910-3p hsa-miR-192-5p hsa-miR-193b-3p hsa-miR-194-5p hsa-miR-195-5p hsa-miR-1976 hsa-miR-200a-3p hsa-miR-204-3p hsa-miR-205-3p hsa-miR-2052 hsa-miR-20a-5p hsa-miR-20b-5p hsa-miR-2114-5p hsa-miR-2115-5p hsa-miR-212-3p hsa-miR-216a-3p hsa-miR-216a-5p hsa-miR-218-2-3p hsa-miR-218-5p
hsa-miR-219b-3p hsa-miR-221-3p hsa-miR-223-5p hsa-miR-23b-3p hsa-miR-24-3p hsa-miR-2467-3p hsa-miR-25-5p hsa-miR-2681-5p hsa-miR-27b-5p hsa-miR-302a-3p hsa-miR-302b-3p hsa-miR-302c-3p hsa-miR-302d-3p hsa-miR-302e hsa-miR-302f hsa-miR-30b-3p hsa-miR-3117-5p hsa-miR-3120-3p hsa-miR-3133 hsa-miR-3136-3p hsa-miR-3140-5p hsa-miR-3145-5p hsa-miR-3160-3p hsa-miR-3160-5p hsa-miR-3162-3p
hsa-miR-3178 hsa-miR-3192-5p hsa-miR-3197 hsa-miR-3198 hsa-miR-32-5p hsa-miR-326 hsa-miR-330-3p hsa-miR-330-5p hsa-miR-335-5p hsa-miR-339-5p hsa-miR-342-3p hsa-miR-3529-3p hsa-miR-3612 hsa-miR-3613-3p hsa-miR-3622a-3p hsa-miR-3622b-3p hsa-miR-3657 hsa-miR-3659 hsa-miR-3664-3p hsa-miR-3664-5p hsa-miR-3667-5p hsa-miR-3681-3p hsa-miR-3683 hsa-miR-3689a-3p hsa-miR-3689b-3p
hsa-miR-3689c hsa-miR-371a-5p hsa-miR-371b-5p hsa-miR-372-3p hsa-miR-372-5p hsa-miR-373-3p hsa-miR-373-5p hsa-miR-375-3p hsa-miR-377-5p hsa-miR-378a-5p hsa-miR-382-5p hsa-miR-383-3p hsa-miR-3929 hsa-miR-3940-3p hsa-miR-409-5p hsa-miR-424-5p hsa-miR-4252 hsa-miR-4257 hsa-miR-4263 hsa-miR-4275 hsa-miR-4279 hsa-miR-4284 hsa-miR-4294 hsa-miR-4298 hsa-miR-4300
hsa-miR-4305 hsa-miR-4306 hsa-miR-4309 hsa-miR-4311 hsa-miR-4314 hsa-miR-4324 hsa-miR-4327 hsa-miR-4329 hsa-miR-4421 hsa-miR-4433a-3p hsa-miR-4433b-3p hsa-miR-4448 hsa-miR-4453 hsa-miR-4478 hsa-miR-4486 hsa-miR-449b-3p hsa-miR-4505 hsa-miR-4508 hsa-miR-4510 hsa-miR-452-5p hsa-miR-4534 hsa-miR-4537 hsa-miR-4538 hsa-miR-455-3p hsa-miR-4638-5p
hsa-miR-4639-3p hsa-miR-4644 hsa-miR-4646-5p hsa-miR-4649-3p hsa-miR-4658 hsa-miR-4662a-5p hsa-miR-4669 hsa-miR-4672 hsa-miR-4676-3p hsa-miR-4693-3p hsa-miR-4695-5p hsa-miR-4700-3p hsa-miR-4701-3p hsa-miR-4708-5p hsa-miR-4712-5p hsa-miR-4719 hsa-miR-4720-3p hsa-miR-4722-3p hsa-miR-4722-5p hsa-miR-4725-5p hsa-miR-4728-5p hsa-miR-4731-5p hsa-miR-4762-5p hsa-miR-4764-3p hsa-miR-4768-3p
hsa-miR-4770 hsa-miR-4777-5p hsa-miR-4786-5p hsa-miR-4789-5p hsa-miR-4793-3p hsa-miR-4797-5p hsa-miR-4804-3p hsa-miR-484 hsa-miR-485-5p hsa-miR-490-3p hsa-miR-497-5p hsa-miR-5011-5p hsa-miR-505-3p hsa-miR-508-5p hsa-miR-5089-5p hsa-miR-510-3p hsa-miR-510-5p hsa-miR-511-3p hsa-miR-512-3p hsa-miR-512-5p hsa-miR-514a-5p hsa-miR-518a-5p hsa-miR-518d-5p hsa-miR-518e-5p hsa-miR-518f-5p
hsa-miR-5197-3p hsa-miR-519a-3p hsa-miR-519a-5p hsa-miR-519b-3p hsa-miR-519b-5p hsa-miR-519c-3p hsa-miR-519c-5p hsa-miR-519d-3p hsa-miR-520a-3p hsa-miR-520b-3p hsa-miR-520c-3p hsa-miR-520c-5p hsa-miR-520d-3p hsa-miR-520e-3p hsa-miR-520g-3p hsa-miR-520h hsa-miR-522-5p hsa-miR-523-5p hsa-miR-526a-5p hsa-miR-526b-3p hsa-miR-527 hsa-miR-541-3p hsa-miR-542-3p hsa-miR-544a hsa-miR-544b
hsa-miR-548ag hsa-miR-548ai hsa-miR-548ao-3p hsa-miR-548az-5p hsa-miR-548ba hsa-miR-548c-3p hsa-miR-548l hsa-miR-548n hsa-miR-548t-5p hsa-miR-548v hsa-miR-550b-2-5p hsa-miR-556-5p hsa-miR-5580-3p hsa-miR-5585-5p hsa-miR-5586-3p hsa-miR-5586-5p hsa-miR-5589-5p hsa-miR-5591-5p hsa-miR-5690 hsa-miR-5692a hsa-miR-5693 hsa-miR-5699-3p hsa-miR-570-5p hsa-miR-5700 hsa-miR-574-5p
hsa-miR-576-5p hsa-miR-578 hsa-miR-5787 hsa-miR-583 hsa-miR-584-5p hsa-miR-6086 hsa-miR-6088 hsa-miR-6090 hsa-miR-6125 hsa-miR-6127 hsa-miR-6129 hsa-miR-6130 hsa-miR-6133 hsa-miR-615-3p hsa-miR-616-5p hsa-miR-619-5p hsa-miR-628-5p hsa-miR-636 hsa-miR-640 hsa-miR-6499-3p hsa-miR-650 hsa-miR-6502-3p hsa-miR-6506-5p hsa-miR-6511a-5p hsa-miR-6513-3p
hsa-miR-6514-5p hsa-miR-6516-3p hsa-miR-6516-5p hsa-miR-658 hsa-miR-660-3p hsa-miR-663b hsa-miR-665 hsa-miR-6726-5p hsa-miR-6727-3p hsa-miR-6730-3p hsa-miR-6731-5p hsa-miR-6736-5p hsa-miR-6742-3p hsa-miR-6747-3p hsa-miR-6760-5p hsa-miR-6765-5p hsa-miR-6768-5p hsa-miR-6776-5p hsa-miR-6778-3p hsa-miR-6778-5p hsa-miR-6779-5p hsa-miR-6780a-5p hsa-miR-6785-5p hsa-miR-6786-5p hsa-miR-6787-3p
hsa-miR-6790-3p hsa-miR-6790-5p hsa-miR-6791-3p hsa-miR-6794-3p hsa-miR-6799-5p hsa-miR-6804-3p hsa-miR-6806-5p hsa-miR-6807-5p hsa-miR-6808-5p hsa-miR-6818-5p hsa-miR-6821-3p hsa-miR-6827-5p hsa-miR-6828-5p hsa-miR-6829-3p hsa-miR-6838-5p hsa-miR-6844 hsa-miR-6867-5p hsa-miR-6869-5p hsa-miR-6873-5p hsa-miR-6883-5p hsa-miR-6884-5p hsa-miR-6893-5p hsa-miR-7106-5p hsa-miR-7107-5p hsa-miR-7108-5p
hsa-miR-7114-5p hsa-miR-7155-3p hsa-miR-7160-5p hsa-miR-758-5p hsa-miR-766-3p hsa-miR-769-5p hsa-miR-770-5p hsa-miR-7703 hsa-miR-7705 hsa-miR-7851-3p hsa-miR-7977 hsa-miR-8055 hsa-miR-8079 hsa-miR-8082 hsa-miR-8085 hsa-miR-892c-3p hsa-miR-920 hsa-miR-922 hsa-miR-92a-3p hsa-miR-92b-3p hsa-miR-93-5p hsa-miR-939-5p hsa-miR-940 hsa-miR-96-5p
